# regulation of defecation

Organism: Drosophila melanogaster
Source: Gene Ontology annotations
Aspect: biological process
Evidence codes: IMP mutant phenotype

Any process that modulates the frequency, rate or extent of defecation.

Genes annotated directly (1):
- ITP (Ion transport peptide): involved in, IMP PMID:30138334

Identifier: GO:2000292
Parent terms: is a regulation of digestive system process; is a regulation of excretion
Regulates: regulates defecation
